Gene set: PMC4114100-1750-9378-9-23-S2.xls-H77 Vs Control up-Unnamed 15
Species: Homo sapiens
Database: Enrichr library Rummagene signatures
Study: PMC4114100
Set type: gene sets mined from supplementary tables of open-access papers
Resource: https://rummagene.com/

Labelled up (895):
EIF4ENIF1, ERI3, ARMC10, MLC1, GPM6B, TJAP1, KYAT3, CDHR1, KIR2DP1, STAT2, RRAD, HDAC5, GABBR1, IFI44, SSX3, SYT9, CELF4, SSX5, RASGRP3, SERGEF, ITM2A, CTBS, USP5, FRG2C, KLF1,
UBE2E3, PHETA1, PNLIPRP1, SSX1, CCDC126, ARPC2, COL13A1, RFX2, FRG2, MCRS1, FDX1, CCDC77, BANF1, ALDH3A1, NLE1, NKX2-5, KRT6B, GP9, HOXD11, CEP170B, DSG4, LRFN1, RNFT2, OPN1MW3, EXOSC9,
KRTAP9-6, TCTN1, CKAP4, LST1, GHDC, AMN, SGSM1, SSX4B, XPO1, WWOX, CYSRT1, EHMT2, IQCF6, C6, LIF, SGSM2, TSPAN14, PAX3, SKIL, GAA, PURG, DKK1, IRGQ, ZNF580, SCAND1,
TSPAN4, WDR46, FBLN2, SLC6A19, MTUS2, NEK3, ZNF692, RPL32, VLDLR, SUCLG2, STMN1, DLK2, FAM120B, SPRR2G, DBH, CPT1B, FNTA, DUSP15, GMPR, KIR2DS3, TP63, ART3, VPS36, GH1, NSG1,
GCNT2, MFSD2B, SPIC, MAFA, KIR2DL2, QRICH2, LAMB1, PITX3, PPP2R3B, KRT80, VAC14, ANG, ITGB2, DENND11, DTD1, PCGF3, SMARCC2, OPN1LW, TIMD4, GET1, EPHA2, MBD3L5, ALDH3B1, KLHL26, SLC12A5,
RSPH4A, ZC3H6, MBD3L2B, KRT9, TRIM36, TNS2, ACSL6, OR13A1, ATL1, HDAC6, FZD6, ADAM29, ATP5PO, PRICKLE1, ECSCR, SYNGR4, PLCL2, LHX2, RFX5, FYN, TBL1X, MBD3L2, TAS2R46, FBN1, SYBU,
TP73, DLX5, CCDC87, KANSL1, OR7E24, TMEM242, PTPN7, NPSR1, WDR81, SMAD6, MMP24, SCN2B, SBSPON, KRTAP9-4, FBXO5, RTN3, LPAR3, ARID4A, SLC49A4, AKR7A2, PLXNA4, NUDT17, KCNS1, ZNF414, RASL12,
TAS2R40, SEC13, KIFC3, SLC13A3, ABHD16A, PRR5L, TOM1L2, STUM, RCCD1, CENPN, SSX8P, SCOC, ANKH, IGFL3, ZCWPW2, SMIM29, MSX2, PRKD2, KCND3, ADAM15, IRF7, ITGA7, PRKAR1B, PRRT4, CRYZL1,
SUDS3, AKR7A3, RNF121, CFH, NUDT6, FN1, ARL13A, UBAP2, CC2D2A, FABP9, SSX2, IPO13, FGFR1OP2, NUAK1, CD164, PHLDB1, GABRA5, MAX, JRK, DCTPP1, CSH2, CCDC9, FAM120C, KIR2DL5B, CEACAM5,
LYZL4, DUSP10, MDFI, CDIN1, MNT, EHHADH, GALNT9, GABRG3, CMTM1, IGFL2, BTBD3, GSDME, PRKCSH, FGF8, CDCA4, LCE6A, ZNF438, FXYD1, TRIM21, ITIH1, NPHP4, AADACL3, PPP1R8, LILRA4, PEG3,
TROAP, HLA-DMB, CDKN1C, KRT6C, TUBA8, TM2D1, FAM124A, KIF4A, RALYL, GFM2, IL13RA1, CTNND1, PPP2R1B, AMMECR1L, N4BP2L2, BRMS1, EDA, OR13C9, OTUD5, CXCR1, FOLR1, TAS2R43, OR2C1, KRT12, NIFK,
PLEKHA4, TAS2R45, WRAP53, KIR2DS2, CSH1, SYPL1, AP4M1, GPX1, KRTAP9-8, GRK6, KCTD6, ARSI, PCDH19, SLC35E4, SPINT1, AEBP1, LILRA2, LILRA3, NIBAN2, ABCG4, TTYH1, CXCR2, EPN2, SSX7, BMP7,
SPOP, ZNF384, CBR1, NOVA1, POGLUT3, NNT, VASH2, LILRB1, KIR2DL1, ARHGAP20, PILRB, ATP6V1G2, RABL6, CD8A, EVPL, PIK3R5, CFL1, BIN1, CHTF8, TAS2R30, ADGRF3, EIF5A, ANP32E, FAM107B, NEIL2,
MAPK8IP2, EVI5L, HSD17B6, HPCAL1, CYFIP2, ZNF385A, MBD3L3, TOE1, TAS2R31, CAMTA2, HSPB7, MPIG6B, TEAD2, TNFSF13, HDLBP, OGN, RAB33B, FAM3C, THEMIS, TTYH2, REG3G, SSX4, SMG7, CDHR5, FMO3,
FAM131B, GPSM1, DDAH2, PIGC, IL1RN, MCM5, KLHL3, STX3, SPRR2E, SEPTIN8, PRMT3, SAMD9L, TMEM230, SOX9, CPSF7, RABL2B, RBPMS, OGFR, SPRR2A, SMAD5, ATP2B4, KIR2DL3, NR3C1, LBR, CNTLN,
MGAT3, IGFALS, FCGR2A, VSIR, CCL25, LGR6, RGS12, CCM2L, SSX2B, PANK2, BEST2, ITGA3, S100A13, ZNF511, KIR2DS5, RGL3, NUP62, BAG6, HPX, LIME1, TMEM44, SPIRE1, EDRF1, MPC2, TRAF1,
UXT, ABHD15, ARSA, CMTM3, EZR, GAL3ST1, SLC27A6, LEP, EDDM3A, FRS3, DCN, DCT, SPRR2D, UNC13A, MAMSTR, UBE2QL1, SLC7A7, MAPK4, GLI1, FGGY, SHISA6, HMGB3, BSX, ABI1, SLC1A5,
ADRM1, NR2C2AP, FNDC3B, P3H3, TBL1Y, LIMCH1, KCNJ11, FRG2B, SYT10, DERPC, MMP11, TFEB, KIR2DS4, CEACAM1, CRMP1, SLCO1C1, KRCC1, AP2A1, ITGB3BP, NXPE3, TRAF4, RPL34, CRB3, MTCH1, SLC16A11,
ZNF407, ERLIN1, ELK1, EEF1AKMT1, ST6GAL1, KRT78, MRPL55, LILRA1, SNX5, CLCN7, GNAL, KIR2DL4, CTRL, FKBP1B, NPAT, PPP2R3A, KCNMB3, EYA1, CHIT1, ADIPOR1, GSTM4, PPP1R18, KRTAP9-9, GSTM5, CRIM1,
EDDM3B, MCPH1, VPS9D1, FGF1, CCDC112, DIP2A, ARHGEF10, BICD2, CACNA1G, USP37, STK40, NUP210L, PCDHB7, STAMBP, RHOC, GJD3, HSF4, FAM222A, ATG13, PLAT, FABP3, SNX1, ZFYVE9, PRELID2, DAZAP2,
SPAG8, SPATA2L, DNAJC22, TMEM259, DSCAML1, SP8, CHFR, CACTIN, ADIPOR2, GRAMD2B, ITGAL, IGFLR1, TTI2, REN, PGM1, KRT79, EPB41L4B, NGEF, GEM, LYSET, DMXL2, BPIFA2, TNFSF4, HMGB2, KIAA1958,
CCNB1IP1, CELA3B, SZRD1, PALM2AKAP2, CDX1, TEX2, ZNF185, IGFL4, ATP6V1H, CAMK2B, CEACAM6, SSX9P, NFIB, PSG6, TRIM47, PATZ1, HOXC6, FCN2, ZNF585B, PSTPIP1, SEMA4B, HOMER3, ATXN2L, OR14C36, IKZF4,
SPHKAP, AAAS, HS3ST4, ILK, DGKB, GZMM, TMED4, FAM186B, LCK, DNMT3A, FCN1, CDK20, RABL2A, HLA-DOA, SPRR2B, CCDC169, CIPC, ACHE, PLEKHG6, LRRC1, SPAG6, CPLX1, HCRT, TTC39C, SAA2,
MNMIP1, LDLRAD2, ASB12, CPS1, EIF5AL1, KRTAP9-2, ARHGEF28, KIR2DL5A, LTK, RPP21, KIF4B, ENHO, DERL3, GPAA1, EHD3, MRPS24, OPRM1, OTX2, SPRED2, HEBP2, ABHD11, ARHGEF18, PAK2, RCOR2, TCP1,
SNX33, AMPD2, SLC29A1, TAS2R33, FKTN, TTLL10, SSX2IP, NUMB, XYLB, BMF, BEND7, PFAS, POLI, CTBP2, LEMD2, GH2, PIP5KL1, TMEM255A, PSG4, IMPDH1, CLN6, FGF9, NME1, KCNK16, KIR3DL3,
SSX6P, ALG8, ARHGEF1, FXYD3, CACNB2, CER1, MRFAP1L1, PSG9, R3HCC1L, ANXA9, RAB24, PLBD2, TMEM51, RASSF8, MAS1, CEACAM7, PLPP2, RASGEF1B, SLC16A3, ADCY6, USP50, ST6GALNAC3, PCDHA5, WLS, XAF1,
NEU1, DEPDC5, ZNF585A, FZD4, SPARC, CC2D2B, POLE3, KRT6A, HSPB9, TMEM143, ZFP57, PBRM1, TMUB2, RBBP8NL, GAS6, CLDN1, NHERF2, YPEL4, TNK1, JDP2, KIR3DS1, HACL2, PTPN20, SAMD13, MRFAP1,
LILRB2, KIF2A, MPZL2, TAS2R50, GSTM1, TAS2R20, KRTAP12-3, NUP210, MAD1L1, NFATC2IP, NTRK3, NAB2, DUS2, OPTN, GLRX, ZSCAN20, SPRR2F, RGS3, DDHD2, HOXB2, GART, GRAMD1A, HES7, DEFB123, THAP7,
PRELP, CEP55, TMPRSS2, AIM2, ZNF644, KRTAP12-2, IARS2, SRPK3, NUDT1, PCDHGC3, BCAR1, MIEN1, WWTR1, NSMF, BIRC3, SIGLEC11, TLE2, MAP3K1, PAPPA, KRTAP9-3, MARCHF8, MIPOL1, TBCD, CSHL1, DLX3,
PSG8, ADO, MINDY1, SIN3A, SLC35G2, MOB3A, RAB27A, CAVIN2, PSG1, RGR, BRD9, GJA5, LSM10, DPF1, PPEF1, NKD1, GUCA2A, CDK6, CASP1, SEBOX, OPN1MW2, FCGR2B, ABCC2, LILRB5, MBD3L4,
RPS27L, CELA3A, OPN1MW, BAG4, AAGAB, C1QTNF1, ENG, NAA40, OTUD6A, WFDC3, UBE2S, PSG3, MKKS, SERPINA9, RASSF7, PRR19, BMP4, SLC6A9, MAPKAPK2, DRG2, RNF38, ATP6V0D1, SIGLEC10, HOXC12, RFC4,
MRPL1, TATDN3, ADAMTS8, KIR3DL1, REG3A, SNED1, TRIM55, F3, KIAA1217, RAB5C, GPR137, GATC, UPF2, SHD, ALOX5, CCR9, SAG, DKK3, SLC38A6, MAFF, DDX20, H1-7, R3HCC1, TAS2R36, GNA11,
PRKAB1, ALOX15B, UBE2J2, CNPY3, LILRA6, ECE2, KXD1, ERBB2, PIP5K1C, KIR2DS1, PCID2, SNX21, TBCEL, FSCN2, MSLN, AKR7L, PPA2, KIR3DL2, GRID1, PRKCZ, TAS2R19, AKT2, MEF2A, URM1, OAS2,
ENSA, ETS1, ANAPC11, ABLIM2, CA10, ATP2A1, VGLL4, PHGR1, PSG7, OLR1, COIL, PARP1, MIEF2, MFAP3L, KLC2, NDOR1, AXDND1, GPR3, FCER1A, KLHL5, TIAM1, SLCO2B1, KIR3DP1, SYNE2, COL1A1,
PRG4, MRPS33, FCGR2C, RRM2B, CTF1, KRTAP9-7, SDK1, SUPT5H, CGREF1, ACVR1B, SLC25A45, TNK2, TMEM86B, NEDD4L, CARTPT, ZFP64, KRT18, TMPRSS9, KLK10, PPP1R27, GTF2H4, NPHS1, NHERF4, CNIH2, MOCS3,
POR, UBP1, TPH1, SIGLEC16, TMCC1, MAP4K4, MB, TRIM60, MARF1, GLRX2, GON7, KCNQ2, HAGH, OR56A5, PRR29, SAA1, MANBAL, RELL2, NDUFB2, ARTN
